Organism: Homo sapiens
Source: ChEA3 tissue library, adipose
Content: genes co-expressed with the factor in samples of this tissue

Co-expressed genes (300):
FUBP1, RNMT, NUP160, CCNJ, DDX46, G3BP2, CLINT1, RBAK, NRDC, OXSR1, RNF111, OSBP, AP3B1, ZBTB21, NOLC1, KDM1B, SEC23IP, MBTPS2, HNRNPR, OTUD4, SERBP1, EIF4G3, PHF20, DNAJC24, RALGAPB,
KLHL28, OCRL, SRPK1, ELP1, TNPO3, CNOT6, CCDC47, SUPT16H, NAA50, SRP72, ZNF197, CEBPZ, SYNCRIP, INTS8, USP47, CEP290, ZNF146, XPO7, ANP32E, BCLAF1, USO1, PUM3, CHM, CAPRIN1, ZFR,
PTBP3, ANKIB1, FBXO38, CDC27, TSLIG2, SMC2, ZBTB11, RPAP3, SART3, PRPF4, CEP83, TSR1, MED1, UTP14C, TTLL4, TRIM44, DHX15, PRKD3, ZNF852, SEC24B, SPAG9, GART, BBS7, TAF2, SOCS4,
GOSR2, UTP15, SLF1, ZNF45, SMARCAD1, IFT74, PAPOLA, BRCC3, IWS1, PRKAB2, NAA16, MTM1, FNDC3A, MSH2, HAUS6, EXOC8, LEMD3, NKRF, BTAF1, ALKBH8, UCHL5, ZNF597, VRK1, DHX9, CLCN3,
ZFP28, CUL1, MSANTD4, FKTN, SMARCA5, RCBTB1, LTV1, GSPT1, LIN9, DHX36, ZNF24, GUF1, TFAM, SEC24A, ZZZ3, SYNRG, AREL1, ZBTB33, RP11-244H3.4, NAT10, EDEM1, ATP2C1, SUCO, PGM2, HSPH1,
ZNF260, HIF1AN, NEK1, PRDM10, SINHCAF, ACTR2, PRPF40A, IPO7, CLPX, POLR3A, YME1L1, SMC3, ZNF227, ZNF569, SMARCC1, HMGXB4, GTF3C4, CAMSAP2, RP2, NKAPD1, TDP1, CHD4, KIF3A, TPP2, AP1G1,
USP48, IMPACT, SUZ12, RECQL, MOB1B, ZFP91, TRIP12, MTREX, PARN, DCAF17, ZNF770, MBD4, TAX1BP1, TGS1, GTPBP4, NDC1, GDAP1, ZBTB6, ERLIN1, JADE3, THRAP3, DPY19L3, MAP4K4, HCFC2, RIOK1,
CSTF2, PPTC7, CUL2, FIP1L1, AP4E1, MAP3K7, OTUD6B, NSF, SRPK2, WWTR1, EIF2S1, TOR1AIP1, SLC4A1AP, PLEKHA8, RSBN1, QSER1, RIMOC1, KBTBD8, G2E3, BAZ1A, EFR3A, MTMR1, ZNF354C, MTDH, MTMR2,
EMSY, BBX, MED14, PURB, VIRMA, ZNF41, TOP1, RFC1, FAM13B, RELCH, SUPT20H, FAM217B, RMI1, SSRP1, AFF4, SLC12A2, TRAPPC10, SLC26A2, GTPBP10, MED17, SENP1, CPSF6, NUP58, KLHL20, CDK19,
AP2B1, GEMIN5, JMY, MAK16, ATP11C, PRRC1, WASHC4, RBM12, TM9SF3, FEM1C, PAXIP1, METAP2, BRWD3, ENTPD4, XPO4, KLHL9, HELQ, SNRNP48, TENT4B, SPTY2D1, EDEM3, TTF2, MIER1, CSTF3, TOPBP1,
HSP90B1, ZNF461, FANCM, MBLAC2, MCM6, EPRS1, FAM161A, SLC10A7, RC3H2, WDR82, PHF20L1, FSAF1, SYNJ1, RFT1, PALS1, MYNN, HDAC2, ZBTB24, AGPS, MPHOSPH6, UBE2K, USP46, FUBP3, FAM120A, CYLD,
ZBTB26, SLC25A40, CDC73, SPAST, POLD3, EIF3A, NOC3L, SLC30A9, XPO1, ARL13B, METAP1, LRP6, TRMT1L, XIAP, C5orf22, UBLCP1, RBBP8, RAB3GAP2, COG6, ADAR, RPS6KB1, AATF, ZNF420, AEBP2, WDR47

Transcription factor: NFYA (nuclear transcription factor Y subunit alpha)
